larval optic neuropil
Drosophila melanogaster, FlyBase phenotype annotations (phenotypic class, or the anatomical structure affected)

Small neuropil compartment of the larval optic lobe that contains the axons of photoreceptors. It is the first center for visual processing in the larval brain. It is largely surrounded by the outer optic anlage at earlier developmental stages and becomes sandwiched between the developing proximal medulla and the inner optic anlage by third instar. It is incorporated into the adult optic lobe as the accessory medulla.

Identifier: FBbt:00048289
Synonyms: LON
Parent terms: is a larval sensory compartment; part of embryonic/larval optic lobe

Genes whose perturbation gives this phenotype (1):
- LpR1 (Lipophorin receptor 1): LpR1<Df> PMID:33893307
